# THIOCOLCHICOSIDE

Organism: Homo sapiens
Source: DGIdb

Targets (4):
- GABRB2 (gamma-aminobutyric acid type A receptor subunit beta2): TTD
- GLRA1 (glycine receptor alpha 1): TTD
- GABRG2 (gamma-aminobutyric acid type A receptor subunit gamma2): TTD
- GABRA1 (gamma-aminobutyric acid type A receptor subunit alpha1): TTD
